# negative regulation of mitotic cell cycle phase transition

Organism: Sus scrofa
Source: Gene Ontology annotations
Aspect: biological process
Evidence codes: IEA electronic annotation

Any process that stops, prevents or reduces the frequency, rate or extent of mitotic cell cycle phase transition.

Genes annotated directly (3):
- HASPIN (histone H3 associated protein kinase): involved in, IEA
- MAD2L1 (mitotic arrest deficient 2 like 1): involved in, IEA
- RGCC (regulator of cell cycle): involved in, IEA

Further genes annotated to more specific terms (95):
- NABP1 (nucleic acid binding protein 1)
- CDC73 (cell division cycle 73)
- CCND1 (cyclin D1)
- INTS3 (integrator complex subunit 3)
- UIMC1 (ubiquitin interaction motif containing 1)
- TRIM39 (tripartite motif containing 39)
- PKMYT1 (protein kinase, membrane associated tyrosine/threonine 1)
- CHFR (checkpoint with forkhead and ring finger domains)
- WEE1 (WEE1 G2 checkpoint kinase)
- MAD1L1 (mitotic arrest deficient 1 like 1)
- ZNF830 (zinc finger protein 830)
- KANK2 (KN motif and ankyrin repeat domains 2)
- ABRAXAS1 (abraxas 1, BRCA1 A complex subunit)
- TOPBP1 (DNA topoisomerase II binding protein 1)
- CCL2 (chemokine (C-C motif) ligand 2)
- FBXO31 (F-box protein 31)
- RBL1 (RB transcriptional corepressor like 1)
- DONSON (DNA replication fork stabilization factor DONSON)
- CDKN2D (cyclin dependent kinase inhibitor 2D)
- MRE11 (MRE11 homolog, double strand break repair nuclease)
- PDIK1L (PDLIM1 interacting kinase 1 like)
- CLSPN (claspin)
- DACT1 (dishevelled binding antagonist of beta catenin 1)
- TAOK3 (TAO kinase 3)
- CHEK1 (checkpoint kinase 1)
- GPNMB (glycoprotein nmb)
- BUB1 (BUB1 mitotic checkpoint serine/threonine kinase)
- ZW10 (zw10 kinetochore protein)
- BIRC5 (baculoviral IAP repeat containing 5)
- PRODH2 (proline dehydrogenase 2)
- NOP53 (NOP53 ribosome biogenesis factor)
- PLK3 (polo like kinase 3)
- PABIR1 (PP2A Aalpha (PPP2R1A) and B55A (PPP2R2A) interacting phosphatase regulator 1)
- HUS1 (HUS1 checkpoint clamp component)
- GPR132 (G protein-coupled receptor 132)
- ZWINT (ZW10 interacting kinetochore protein)
- TAOK1 (TAO kinase 1)
- RPS27L (ribosomal protein S27 like)
- IER3 (immediate early response 3)
- HEXIM2 (HEXIM P-TEFb complex subunit 2)
- BABAM1 (BRISC and BRCA1 A complex member 1)
- ATR (ATR serine/threonine kinase)
- STK35 (serine/threonine kinase 35)
- TRIP13 (thyroid hormone receptor interactor 13)
- TEX14 (testis expressed 14, intercellular bridge forming factor)
- RBL2 (RB transcriptional corepressor like 2)
- PLK1 (polo like kinase 1)
- FZR1 (fizzy and cell division cycle 20 related 1)
- DCUN1D3 (defective in cullin neddylation 1 domain containing 3)
- BUB3 (BUB3 mitotic checkpoint protein)
- BRD7 (bromodomain containing 7)
- WAC (WW domain containing adaptor with coiled-coil)
- BLM (BLM RecQ like helicase)
- BRSK1 (BR serine/threonine kinase 1)
- VPS4A (vacuolar protein sorting 4 homolog A)
- MBTPS1 (membrane bound transcription factor peptidase, site 1)
- MIIP (migration and invasion inhibitory protein)
- DTL (denticleless E3 ubiquitin protein ligase homolog)
- SDE2 (SDE2 telomere maintenance homolog)
- ETAA1 (ETAA1 activator of ATR kinase)
- E2F7 (E2F transcription factor 7)
- IK (IK cytokine)
- USP44 (ubiquitin specific peptidase 44)
- MRNIP (MRN complex interacting protein)
- GTPBP4 (GTP binding protein 4)
- CDK2AP2 (cyclin dependent kinase 2 associated protein 2)
- BRCA1 (BRCA1 DNA repair associated)
- AURKB (aurora kinase B)
- BUB1B (BUB1 mitotic checkpoint serine/threonine kinase B)
- RFWD3 (ring finger and WD repeat domain 3)
- CDKN1A (cyclin dependent kinase inhibitor 1A)
- KLHL22 (kelch like family member 22)
- NABP2 (nucleic acid binding protein 2)
- ZWILCH (zwilch kinetochore protein)
- ZFYVE19 (zinc finger FYVE-type containing 19)
- FBXO5 (F-box protein 5)
- RB1 (RB transcriptional corepressor 1)
- APC (APC regulator of WNT signaling pathway)
- NAE1 (NEDD8 activating enzyme E1 subunit 1)
- CDKN1C (cyclin dependent kinase inhibitor 1C)
- BRCC3 (BRCA1/BRCA2-containing complex subunit 3)
- SPDL1 (spindle apparatus coiled-coil protein 1)
- FOXN3 (forkhead box N3)
- BABAM2 (BRISC and BRCA1 A complex member 2)
- PRKDC (protein kinase, DNA-activated, catalytic subunit)
- ZNF207 (zinc finger protein 207)
- TICRR (TOPBP1 interacting checkpoint and replication regulator)
- TAOK2 (TAO kinase 2)
- MYO16 (myosin XVI)
- ATM (ATM serine/threonine kinase)
- AVEN (apoptosis and caspase activation inhibitor)
- RINT1 (RAD50 interactor 1)
- NBN (nibrin)
- RAD21 (RAD21 cohesin complex component)
- INHBA (inhibin subunit beta A)

Identifier: GO:1901991
Synonyms: down regulation of mitotic cell cycle phase transition; down-regulation of mitotic cell cycle phase transition; downregulation of mitotic cell cycle phase transition
Parent terms: is a negative regulation of mitotic cell cycle; is a negative regulation of cell cycle phase transition; is a regulation of mitotic cell cycle phase transition
Regulates: negatively regulates mitotic cell cycle phase transition
Child terms with annotated genes: negative regulation of exit from mitosis (1); negative regulation of G2/M transition of mitotic cell cycle (53); negative regulation of mitotic metaphase/anaphase transition (22); negative regulation of G1/S transition of mitotic cell cycle (25)
